Organism: Mus musculus
Source: Alliance of Genome Resources curated wild-type expression
Aspect: anatomical structure

Genes expressed here (7):
- Ppy (pancreatic polypeptide): (TS25, immunohistochemistry) PMID:1811941
- Notch2 (notch 2): (TS23, RNA in situ) PMID:10842072
- Ins2 (insulin II): (TS25, immunohistochemistry) PMID:1811941
- Ins1 (insulin I): (TS25, immunohistochemistry) PMID:1811941
- Gcg (glucagon): (TS25, immunohistochemistry) PMID:1811941
- Dll1 (delta like canonical Notch ligand 1): (TS23, RNA in situ) PMID:10842072
- Sst (somatostatin): (TS25, immunohistochemistry) PMID:1811941

Structure: ventral pancreatic duct
Identifier: EMAPA:17510
Parent terms: is a pancreatic duct; part of head of pancreas
